Set: CKS1B
Organism: Homo sapiens
Source: Harmonizome dataset MSigDB Cancer Gene Co-expression Modules
Set type: co-expressed gene
Association: gene-gene associations by co-expression of genes across collections of microarray samples
Measurement: gene expression by microarray or RNA-seq
CDC28 protein kinase regulatory subunit 1B. CKS1B protein binds to the catalytic subunit of the cyclin dependent kinases and is essential for their biological function. The CKS1B mRNA is found to be expressed in different patterns through the cell cycle in HeLa cells, which reflects a specialized role for the encoded protein. At least two transcript variants have been identified for this gene, and it appears that only one of them encodes a protein. [provided by RefSeq, Sep 2008] (NCBI Entrez Gene Database, 1163)
Link: http://www.broadinstitute.org/gsea/msigdb/cards/GNF2_CKS1B

Genes (37):
- CKS1B (CDC28 protein kinase regulatory subunit 1B)
- MRPL35 (mitochondrial ribosomal protein L35)
- CENPE (centromere protein E)
- ASF1B (anti-silencing function 1B histone chaperone)
- IARS1 (isoleucyl-tRNA synthetase 1)
- BUB1 (BUB1 mitotic checkpoint serine/threonine kinase)
- GMPS (guanosine monophosphate synthase)
- KIF20A (kinesin family member 20A)
- NCAPD2 (non-SMC condensin I complex subunit D2)
- TCP1 (t-complex 1)
- UBE2C (ubiquitin conjugating enzyme E2 C)
- MCM6 (minichromosome maintenance complex component 6)
- AURKB (aurora kinase B)
- MELK (maternal embryonic leucine zipper kinase)
- CCNA2 (cyclin A2)
- KIF11 (kinesin family member 11)
- ATIC (5-aminoimidazole-4-carboxamide ribonucleotide formyltransferase/IMP cyclohydrolase)
- BIRC5 (baculoviral IAP repeat containing 5)
- PA2G4 (proliferation-associated 2G4)
- CDC20 (cell division cycle 20)
- KIF2C (kinesin family member 2C)
- RPA3 (replication protein A3)
- RNASEH2A (ribonuclease H2 subunit A)
- CCT4 (chaperonin containing TCP1 subunit 4)
- NDC80 (NDC80 kinetochore complex component)
- TRIP13 (thyroid hormone receptor interactor 13)
- RANBP1 (RAN binding protein 1)
- RFC3 (replication factor C subunit 3)
- CDCA8 (cell division cycle associated 8)
- PAICS (phosphoribosylaminoimidazole carboxylase and phosphoribosylaminoimidazolesuccinocarboxamide synthase)
- RFC4 (replication factor C subunit 4)
- SMC2 (structural maintenance of chromosomes 2)
- RAN (RAN, member RAS oncogene family)
- TPX2 (TPX2 microtubule nucleation factor)
- ASPM (assembly factor for spindle microtubules)
- MCM3 (minichromosome maintenance complex component 3)
- ESPL1 (extra spindle pole bodies like 1, separase)
